Organism: Homo sapiens
Source: CellMarker 2.0
Tissue: Peripheral blood
Condition: normal

Marker genes (1):
- B3GAT1 (beta-1,3-glucuronyltransferase 1): reported as HNK1; experiment (PMID 6205772)

Cell type: Large granular lymphocyte, Peripheral blood
Cell Ontology: CL:0000623
Papers: Monoclonal antibody-defined surface markers of effector cells involved in human monocyte cytotoxicity. Cellular immunology 1984 (PMID 6205772)
